ARHGAP23 (Homo sapiens): relations recorded in curated interaction databases

ARHGAP23 interacts with ANKFY1 (BioGRID) [PMID 32203420]; AZGP1 (IntAct/BioGRID) [PMID 32203420]; BRD2 (BioGRID) [PMID 31753913]; CAMSAP3 (BioGRID) [PMID 32203420]; CCDC86 (BioGRID) [PMID 32203420]; CDH1 (BioGRID) [PMID 25468996]; CTNNA1 (IntAct/BioGRID) [PMID 32203420]; DDX39A (BioGRID) [PMID 32393512]; DLAT (IntAct/BioGRID) [PMID 32203420]; EIF6 (BioGRID) [PMID 32203420]; FARSA (BioGRID) [PMID 32203420]; FASTKD1 (IntAct/BioGRID) [PMID 32203420]; FER (BioGRID) [PMID 36736316]; GSPT1 (IntAct/BioGRID) [PMID 32203420]; HMGB1 (BioGRID) [PMID 32203420]; HMGB2 (BioGRID) [PMID 32203420]; HMGN1 (BioGRID) [PMID 32203420]; HNRNPA1 (BioGRID) [PMID 17643375]; HP1BP3 (IntAct/BioGRID) [PMID 32203420]; INA (IntAct/BioGRID) [PMID 32203420]; IPO8 (IntAct/BioGRID) [PMID 32203420]; KPNA2 (BioGRID) [PMID 32203420]; LSM14A (IntAct/BioGRID) [PMID 32203420]; MAPT (IntAct) [PMID 35063084]; MAT2A (BioGRID) [PMID 32203420].
ARHGAP23 interacts with MECP2 (BioGRID) [PMID 32203420]; MEPCE (BioGRID) [PMID 17643375]; MYC (BioGRID) [PMID 29467282]; NEFL (IntAct/BioGRID) [PMID 32203420]; NEK4 (IntAct/BioGRID) [PMID 25798074]; NOL7 (BioGRID) [PMID 32203420]; NT5C2 (IntAct/BioGRID) [PMID 32203420]; PCNA (BioGRID) [PMID 32203420]; PDIA4 (BioGRID) [PMID 32203420]; PLEC (BioGRID) [PMID 32203420]; PLRG1 (IntAct/BioGRID) [PMID 32203420]; PNMA2 (BioGRID) [PMID 33961781]; PRDX3 (BioGRID) [PMID 32203420]; PRR36 (BioGRID) [PMID 32203420]; RAC1 (BioGRID) [PMID 32203420]; RHOA (BioGRID) [PMID 32203420]; RPAP1 (BioGRID) [PMID 17643375]; SAPCD1 (IntAct/BioGRID) [PMID 26186194, 28514442, 33961781]; SF3B6 (BioGRID) [PMID 32203420]; SNRPA (IntAct/BioGRID) [PMID 32203420]; SNRPB2 (IntAct/BioGRID) [PMID 32203420]; SRFBP1 (IntAct/BioGRID) [PMID 32203420]; TAB1 (BioGRID) [PMID 32203420]; TFAM (IntAct/BioGRID) [PMID 32203420]; TRIM67 (BioGRID) [PMID 36215168].
ARHGAP23 interacts with VIRMA (BioGRID) [PMID 29507755]; WDR74 (IntAct/BioGRID) [PMID 32203420]; YWHAB (IntAct/BioGRID) [PMID 28514442, 33961781]; YWHAG (IntAct/BioGRID) [PMID 28514442, 33961781]; YWHAQ (BioGRID) [PMID 23444366]; ZC3H14 (BioGRID) [PMID 32203420].